double-stranded telomeric DNA binding (GO:0003691)
Mus musculus, miEAA, GO Annotations indirect mature

microRNAs (9):
- mmu-miR-124-3p
- mmu-miR-136-5p
- mmu-miR-140-5p
- mmu-miR-297a-5p
- mmu-miR-466d-5p
- mmu-miR-466i-5p
- mmu-miR-466k
- mmu-miR-466l-5p
- mmu-miR-692
